# Recurrent abscess formation

Organism: Homo sapiens
Source: DisGeNET, all sources
Class: Finding

Score 0.1 to 0.3 (6):
CD3D, CD3E, CD247, SP110, FCN3, TTC7A

UMLS: C4025684
